acetylesterase activity
Mus musculus, Gene Ontology annotations

Catalysis of the reaction: an acetic ester + H2O = an alcohol + acetate.

Identifier: GO:0008126
Parent terms: is a short-chain carboxylesterase activity
Child terms with annotated genes: sialate O-acetylesterase activity (1)
Aspect: molecular function
Evidence codes: IBA biological aspect of ancestor; IDA direct assay; IEA electronic annotation; ISO sequence orthology; ISS sequence or structural similarity

Genes annotated directly (5):
- Abhd3 (abhydrolase domain containing 3): enables, IBA
- Aadac (arylacetamide deacetylase): enables, IDA (has input abiraterone) PMID:34450168; IEA; ISO
- Lipc (lipase C, hepatic type): enables, ISO
- Cel (carboxyl ester lipase): enables, IEA; ISS; ISO
- Abhd2 (abhydrolase domain containing 2): enables, IEA; ISS; IBA; ISO

Further genes annotated to more specific terms (1):
Siae
